Organism: Rattus norvegicus
Source: Reactome, Enrichment Map gene sets
Note: members projected from human orthologs

Genes (206):
AABR07008876.1, AABR07034730.2, AABR07060971.1, AABR07061001.1, AABR07065782.1, AABR07065808.1, AABR07065812.2, AABR07065813.1, Angpt1, Angpt2, Angpt4, Apob, Atp1b1, Atp1b2, Atp1b3, Bsg, Cav1, Cd177, Cd244, Cd44, Cd47, Cd48, Cd74, Cd84, Ceacam1,
Ceacam6, Cgm4, Cxadr, Dok2, ENSRNOG00000062324, ENSRNOG00000062682, ENSRNOG00000062762, ENSRNOG00000062853, ENSRNOG00000062915, ENSRNOG00000062976, ENSRNOG00000063148, ENSRNOG00000063329, ENSRNOG00000063340, ENSRNOG00000063341, ENSRNOG00000063422, ENSRNOG00000063550, ENSRNOG00000063572, ENSRNOG00000063707, ENSRNOG00000063791, ENSRNOG00000064041, ENSRNOG00000064061, ENSRNOG00000064085, ENSRNOG00000064245, ENSRNOG00000064481, ENSRNOG00000064582,
ENSRNOG00000065160, ENSRNOG00000065181, ENSRNOG00000065237, ENSRNOG00000065406, ENSRNOG00000065564, ENSRNOG00000065629, ENSRNOG00000065670, ENSRNOG00000065675, ENSRNOG00000065690, ENSRNOG00000065855, ENSRNOG00000066010, ENSRNOG00000066072, ENSRNOG00000066203, ENSRNOG00000066380, ENSRNOG00000066406, ENSRNOG00000066431, ENSRNOG00000066785, ENSRNOG00000066812, ENSRNOG00000066814, ENSRNOG00000066904, ENSRNOG00000066922, ENSRNOG00000066926, ENSRNOG00000066971, ENSRNOG00000067010, ENSRNOG00000067025,
ENSRNOG00000067233, ENSRNOG00000067273, ENSRNOG00000067516, ENSRNOG00000067603, ENSRNOG00000067643, ENSRNOG00000067679, ENSRNOG00000067883, ENSRNOG00000068055, ENSRNOG00000068059, ENSRNOG00000068381, ENSRNOG00000068499, ENSRNOG00000068847, ENSRNOG00000069193, ENSRNOG00000069427, ENSRNOG00000069491, ENSRNOG00000069766, ENSRNOG00000069828, ENSRNOG00000069901, ENSRNOG00000069940, ENSRNOG00000070091, ENSRNOG00000070192, ENSRNOG00000070244, ENSRNOG00000070247, ENSRNOG00000070810, ENSRNOG00000070812,
ENSRNOG00000070816, ENSRNOG00000070832, ENSRNOG00000070933, ENSRNOG00000071049, ENSRNOG00000071091, Epcam, Esam, F11r, F2, Fcamr, Fcer1g, Fn1, Fyn, Gas6, Glg1, Gp6, Gpc1, Grb14, Grb2, Grb7, Hras, Ighl4, Igkv2-112l1, Igkv8-30l1, Igkvl-ps6,
Igkvl10, Igkvl12, Igkvl13, Iglc1, Igll1, Inpp5d, Itga3, Itga4, Itga5, Itga6, Itgal, Itgav, Itgax, Itgb1, Itgb2, Itgb3, Jam2, Jam3, Jaml, Jchain, Kras, L1cam, Lck, LOC100909964, Lyn,
Mag, Mertk, Mif, Mmp1, Nras, Olr1, Pecam1, Pf4, Pik3ca, Pik3cb, Pik3r1, Pik3r2, Plcg1, Ppia, Ppil2, Proc, Procr, Pros1, Psg29, Psgb1, Ptpn11, Ptpn6, Sdc1, Sdc2, Sdc3,
Sdc4, Sell, Selp, Selplg, Shc1, Sirpa, Sirpal1, Sirpb2, Slc16a1, Slc16a3, Slc16a8, Slc3a2, Slc7a10, Slc7a11, Slc7a5, Slc7a6, Slc7a7, Slc7a8, Slc7a9, Sos1, Spn, Src, Tek, Tgfb1, Thbd,
Tnfrsf10b, Trem1, Vpreb1a, Vpreb1b, Vpreb3, Yes1

Pathway: Cell surface interactions at the vascular wall
Identifier: 10184345
